# transposable element silencing by piRNA-mediated DNA methylation

Organism: Bos taurus
Source: Gene Ontology annotations
Aspect: biological process
Evidence codes: IBA biological aspect of ancestor; IEA electronic annotation; ISS sequence or structural similarity

A transposable element silencing mechanism mediated by Piwi-associated RNA (piRNA)-directed DNA methylation. This results in a heterochromatin assembly, a chromatin conformation that is refractory to transcription.

Genes annotated directly (4):
- DDX4 (DEAD-box helicase 4): involved in, ISS
- FKBP6 (FKBP prolyl isomerase family member 6 (inactive)): involved in, IEA; ISS
- SPOCD1 (SPOC domain containing 1): involved in, IBA
- TDRD5 (tudor domain containing 5): involved in, IEA; ISS

Genes annotated directly: involved in, IEA (5):
C18H19orf84 DNMT3A DNMT3L PIWIL2 TDRD9

Identifier: GO:0141196
Synonyms: transposable element silencing by piRNA-directed DNA methylation
Parent terms: is a transposable element silencing by heterochromatin formation; is a gene silencing by piRNA-directed DNA methylation
